Organism: Homo sapiens
Source: Enrichr library Pfam InterPro Domains
Set type: genes whose proteins contain a domain or belong to a family
Resource: ftp://ftp.ebi.ac.uk/pub/databases/interpro/

Genes (58):
BLM, DHX57, DDX23, DDX5, HFM1, DICER1, RECQL4, DDX1, DDX20, RECQL, DDX3Y, RIGI, DHX58, DDX27, DDX43, DDX31, DDX19A, DDX50, DDX39A, DDX49, DHX29, DDX4, DDX60, SKIC2, EIF4A1,
ASCC3, DDX39B, DDX53, WRN, DDX54, DDX24, DDX52, DDX18, DDX19B, RECQL5, MTREX, IPR011545, DHX9, DDX3X, DDX28, DDX41, DHX30, DDX46, DDX25, DDX47, EIF4A2, FANCM, DDX51, HELQ, DDX56,
DDX59, DDX21, DDX60L, DDX10, SNRNP200, EIF4A3, DDX6, DDX42

Gene list: DEAD/DEAH N
